Compound: PD093504
Species: Homo sapiens
Database: Probes & Drugs

Targets (4):
- AR (androgen receptor): biochemical pActivity 5.82
- PGR (progesterone receptor): biochemical pActivity 5.64
- NR3C2 (nuclear receptor subfamily 3 group C member 2): biochemical pActivity 6.39
- NR3C1 (nuclear receptor subfamily 3 group C member 1): biochemical pActivity 8.89
